Disease: nuclear senile cataract
Species: Rattus norvegicus
Database: Rat Genome Database disease ontology annotations
Description: A senile cataract that is characterized by opacification of the lens nucleus and caused by changes related to aging.
Identifier: DOID:13963
Synonyms: senile nuclear sclerosis
Parent terms: is a senile cataract
Evidence codes: ISO sequence orthology

Genes annotated directly (1):
- Fto (FTO, alpha-ketoglutarate dependent dioxygenase): ISO PMID:19329528
